Organism: Homo sapiens
Source: Enrichr library lncHUB lncRNA Co-Expression
Set type: genes whose expression correlates most with the named gene across public RNA-seq samples
Resource: https://amp.pharm.mssm.edu/lnchub/

Genes (100):
ADIPOR1, AGBL5, AHDC1, ALG3, AMMECR1, ATP5MF, ATP5MF-PTCD1, ATXN2L, BCAM, BICRA, BLACAT1, BOLL, BRD4, BTF3L4, BTG3, CABIN1, CHRAC1, CTU1, DNMT3B, DOK5, DSPP, DYRK2, ELF4, F8A2, FAM236D,
FOLR1, FOXP4, FZD3, GMNC, GPR39, GTF3C3, HOXB4, HOXD3, HOXD4, HTR3B, IFI6, IFITM3, IMPG2, IRAK1BP1, IRF2BPL, JARID2, KCNK15, KLHL14, KLK7, KRTAP9-1, LIN28A, LIPT2, LYPD1, MDK, MED26,
MOB1A, MRPL3, MUC16, NACC1, NPFFR1, NPR1, NR2F6, NUAK2, OR56A5, PARS2, PHACTR4, PIP5K1A, PNOC, PPARGC1B, PRICKLE3, PRKCI, PTGS1, RBM38, REST, RFX1, RHEB, RPRD2, RPS10, SETD1B, SF3B4,
SINHCAF, SLC9C2, SOX12, SOX17, SPON1, STMP1, TATDN1, TERF1, TMEM69, TP53TG3D, UNC93B1, USP28, USP44, VDAC2, WT1, ZFP92, ZMYM3, ZNF384, ZNF467, ZNF503, ZNF574, ZNF628, ZNF687, ZNF746, ZSWIM4

Gene list: LINC02141
